Organism: Mus musculus
Source: miEAA, miRBase Seed family mature

microRNAs (1):
mmu-miR-6379

microRNA set: CCCUGGA
